Organism: Canis lupus familiaris
Source: Gene Ontology annotations
Aspect: cellular component
Evidence codes: IEA electronic annotation

Genes annotated directly (3):
- FBXW7 (F-box and WD repeat domain containing 7): part of, IEA
- CUL1 (cullin 1): part of, IEA
- PRKN: part of, IEA

GO term: Parkin-FBXW7-Cul1 ubiquitin ligase complex
A ubiquitin ligase complex containing Parkin (PARK2), the F-box protein FBXW7 (also called SEL-10) and a cullin from the Cul1 subfamily; substrate specificity is conferred by the F-box protein.
Identifier: GO:1990452
Synonyms: Park2-FBXW7-Cul1 complex; Parkin-FBXW7-Cul1 protein complex; Parkin/Cul1/F-box protein complex; PRKN-FBXW7-Cul1 complex
Parent terms: is a ubiquitin ligase complex
